Set: mmu-miR-1186b
Species: Mus musculus
Database: Enrichr library TargetScan microRNA 2017
Set type: predicted targets of a microRNA
Resource: http://www.targetscan.org/

Genes (1489):
Rad18, Slc5a6, Hey1, Lrrtm4, Gapvd1, Prss35, Ythdc1, Fcmr, Abca13, Gas7, Ap3b1, Amer2, Cacnb1, Spsb1, Runx1t1, Nhs, Nrg2, Sumf1, Aak1, Csrnp2, Med12l, Pnma3, Dis3, Irf4, Neil2,
Abcb8, Mgat4a, Snrpf, Hapln4, Pip5k1a, Ahnak, Stn1, Kdelr1, Tnrc6b, Mapt, Mbd6, P2ry2, Cfl2, Psme4, Cntnap3, Utrn, Cacnb2, Rufy2, Ace, Hdx, Tyro3, Glod5, Limd2, Acox1, P2ry6,
Ppm1h, Ccny, Sox2, Gm20552, Sfpq, Rassf4, Tnks, Slc67a2, Mro, Smarcd1, Olfm3, Med4, Cox10, Nanos1, Hoxd13, CT62, Piga, Megf9, Atxn1, Kdm5d, Hmg20a, Usf3, Maf, Zbtb37, Mras,
Qser1, Pclo, Prkce, Ptprt, Celf4, Tgfa, Srgap1, Kcnma1, C1ORF127, Alpk3, Cbln2, Dbx2, Dennd1b, Fndc9, Pianp, Drd2, Inka2, Apex2, Dido1, Tsen2, Mical3, Galnt7, Kcnc3, Rhod, Fscb,
Zfr, Bhlhb9, Gabrg2, Ptpn7, Trerf1, Pcsk2, Lin7a, C1ra, Klhl12, Eif5a2, C3ORF70, Ncbp1, Slc5a7, Perp, Asic1, Mllt11, Sprr1a, Stk39, Cldn1, Afap1l1, C1qtnf1, Ankle2, Klhl4, Pex5, Sorcs1,
Myadml2, Npl, Npas3, Kctd21, Plcb2, Cd300lg, Nsun5, Cadm3, Tsc22d1, Kcne3, Anapc15, Atg5, Lrrtm3, Cntn1, Tgfb2, Phkg2, Scn3b, Elovl7, Paqr9, Plpbp, Rorc, Tor2a, Tkfc, Pcgf3, Fndc4,
Vps13c, Atg4b, Slc26a2, Sync, Nkx3-1, Lgalsl, Usp51, AU040320, Dyrk2, Tead1, Phactr2, Cnp, Pole3, Klhl18, Tmem121b, Btbd7, LINC01465, Zfp770, Nrxn3, Atp9a, Arrdc3, Nsun7, Lrp12, Psd3, Uhrf1,
Elavl1, Krt6a, Chic1, C18ORF54, Actn2, Cylc2, Zdhhc2, Fgb, Spag9, Ube2ql1, Pkib, Rab5a, Foxp1, Fyb1, Lpl, Ttyh3, Pja1, Soat1, Clip3, Zfp513, Mfap3l, Kif16b, C5ORF24, Ctso, Chd5,
Ndor1, F2r, Drc10, Lasp1, Enkur, Megf11, Ildr2, Sema6d, Fbxo32, Babam1, C3ORF33, KIAA1755, Fcho2, Spire1, Pan3, Igf1r, B3gat1, Setd7, Creld1, Mex3a, Abcg4, Parm1, Celf1, Adamdec1, Atp6v1e2,
Ophn1, Stxbp5l, Egfr, Foxp4, Synpo2, Kif11, Nicn1, Cc2d1b, Dnm3, Tomm22, Lpp, Peak1, Rcan1, Tmod2, Sowaha, Igf2bp2, Cbx2, C1ql2, Gabrb2, Iqsec3, Gnl3l, Igdcc4, Nefl, Dusp16, Hmgcs2,
Plekhb2, Itch, Dag1, Wdr43, E2f3, Aff1, Ppfia3, Pou4f1, Tslp, Slc35h1, Strn, Stx17, Htr2c, Ccdc142, Adcy2, Bri3bp, Vav3, Otud7b, Tada2b, Rimbp2, Phyhip, Crispld2, Cers3, Rnf38, Eif1ax,
Rnf169, Gp2, Ipo11, Nlgn2, Atp10d, Stmn3, Cd59a, Scn2b, Arb2a, Itpripl2, Kcnc1, Septin4, Rbm15b, Pate2, Cnot6l, Slc7a6, Atf3, Zbtb34, Bhmt2, Hspa12a, Mef2c, Cnot2, Grik3, Sytl2, Tpd52l1,
Runx2, Rbms3, Zbtb21, Krt72, C22ORF46, Aadacl3, Afap1l2, Slc16a9, HSPA6, Uqcrq, Lrrc7, Ntrk2, Fyn, Utp18, Ripply1, Lox, Srr, Cxcl12, Ret, Gm13377, Nccrp1, Hpn, Col9a1, Sord, Erbb4,
Gmfb, Tcf7, Ppm1a, Mms22l, N4bp1, Pus3, Pank1, Hcn3, Rbsn, Dclk1, Mmut, Ptpre, Psme3, Haus3, B3gnt5, Pip4k2b, Cripto, Adtrp, Rps6ka2, Sv2b, Miga1, Aqr, Ca10, Mtcl3, Abhd4,
Hipk2, Prrt2, Hemk1, Dok6, Hrh4, Fam131c, Slc39a13, Polr1a, Pml, Rasal2, Vps26c, C10ORF90, Gtf2ird2, Edaradd, Tenm1, Cd40, Wdr72, Rora, Nudcd3, Tal1, Dtx4, Cwh43, Chrm1, Purb, Pak2,
Wnt5a, Eea1, Antxr1, Spop, Ubfd1, Sec62, Thsd7b, Epn2, Rpl34, Arhgef1, Tardbp, Tom1, Slc5a9, Ide, Esyt3, TMEM257, Cpt1a, Mapkbp1, Dcc, Krtap4-2, Fam91a1, Eml1, Rce1, Tcf24, Barx1,
Aasdhppt, C8ORF46, Esrp2, Cpeb4, C7ORF49, Usp9x, Ndrg4, Pabpc1l2b, Wnt2, Il6st, Ubn1, Ppp2ca, Rassf6, Map2k7, Clcn6, Edn2, Tiam1, Alkal2, Limk1, Tinagl1, Rab3b, Tspyl5, Sirt2, Prdm10, Rcvrn,
Nav1, LIMS3, Zfx, N4bp3, Cert1, Eif4b, Rcor1, Cdkal1, Mtx3, Bend6, Purg, Hsf2, Rspo4, Mmd2, Slc24a3, Arhgap32, Adgra2, Pi4k2a, Lancl2, Mkx, Ncmap, Tns4, Skap2, Brd4, Tle4,
Zfp106, Rsad2, Mapk11, Gripap1, Tmem101, Kcnq5, Acsbg1, Acvr2b, Vangl2, Slc25a31, Smyd1, B4galt1, Pdp2, Gabra4, Cdyl, Arl3, Acp1, Cdx2, Tmem151b, Nhlrc2, Cldn6, Calm1, Tmt1a, Cebpa, Galnt10,
Rab34, Ppp2r2c, Alkbh8, Kpna4, Ncstn, Zfp418, Asb14, Tmem222, Ppp1r3b, Trim35, Mvb12b, Myrip, ZNF395, Ncam1, Cdc42se1, Lrrk1, Nlk, ZNF831, Isy1, Gse1, C1ORF21, Efcab5, Osbpl3, Ergic1, Six4,
Olfml2a, Kalrn, Adcyap1r1, Gabrb3, Hbegf, Mmp16, Dio2, Lrrfip1, Rbm3, C2ORF68, Serpind1, Fibcd1, Mpped2, Irs2, Elovl6, She, Acaca, Dnah8, Bcl11b, Zscan29, Plag1, Rag1, Zfp536, Ocln, Gucy2c,
FAM133A, Elmo1, Mdfic, Rtl6, Xkr5, Pxmp4, Abat, Dnai1, Tll1, Gpr34, Lrrc3, Kbtbd2, Hsd17b12, Cc2d2a, Bgn, Unc5cl, Lzts3, Scn3a, Csnk1d, Impg2, Slc7a14, F2rl2, Klf8, Nfasc, Cryl1,
Fermt1, Sertad2, Efnb1, Pdzd2, Nipsnap2, Mpp2, Csmd2, Cdca2, Dnajb1, Atg9b, Wdr37, Kif5c, CXORF36, Osbpl8, Ptch1, Slitrk2, Trim25, Arrdc4, Scn7a, Hs6st2, Zpbp2, Nipbl, Ank3, Chtf8, Tmem163,
Wipf2, Rft1, Rc3h1, Slc40a1, Art3, Rtkn2, Mblac2, Asap3, C3ORF38, Cd160, Adprs, Thbs4, ADSS, Ccdc69, Cpe, Mthfd2l, Gdf11, Bmp2, Dgcr2, Ttc33, Ermn, Hook1, Cdk14, Nid1, L3mbtl1,
Cx3cr1, Smc5, Ccnf, Itgb4, Nudt13, Tprg1, KIAA1147, Zfp687, Cntn3, Upp2, TMEM155, Tbl1xr1, Vwa5b1, Snca, Nsd1, Grm5, Eya3, Plekhh1, Txlna, Lnx1, Samd8, Itga5, Ift57, C1ORF198, Igf2bp1,
Snx33, HLA-DOA, Lman1, P2ry1, Phyhipl, Mdm4, Ltc4s, Iyd, Endou, Ahr, Phf20, Recql5, Hmbox1, Erp44, St7l, Cdk6, Adat1, Cap1, Megf10, Rock2, Nfe2, Lyrm7, Ypel2, Mt3, Patj,
Socs4, Cmtm8, Slc46a2, Dctn4, Adgra1, Rhobtb3, Hsd11b2, Lifr, Slc71a2, Ptbp1, LIMS4, Ak2, Ciao3, Oas2, C1ORF43, Usp47, Nrp1, Galnt2, Add3, Tmed5, Ptpn9, Stc2, Ube2q1, Glg1, Myof,
Sack1h, Plpp3, Tifa, Calml4, Ston1, Synj1, Cmklr1, Cd47, Riox2, Hoxb3, Fam8a1, Masp1, Gart, Neto1, Slc35f1, Kcnj13, Pim2, Slc35a4, Unc5c, Lrba, Prkaa2, Katnip, Mmp13, Prkca, Adcy1,
Prrg4, Odad1, KIAA1324L, Traf3, Ddx19a, Ppp1r13b, Ptafr, Adamts2, Vhl, Chrnb3, Higd2a, Mageb16, Tmem167, Os9, Usp13, Ccpg1, Myb, C9, Scg3, Ptger3, Ipcef1, Lamp2, Jarid2, Zfp385c, Auts2,
ZNF623, Mapda, Dpp10, Arpp21, Ubxn4, Entpd5, Msrb3, Klhl31, Arhgef10, Mdfi, Nkx2-5, Cd177, Slc9a4, Pank2, Fgf7, Zbtb38, Fer1l6, Agap2, Rere, Emc1, Klhl41, Rgl1, Slc6a20b, Cacnb4, Ezh1,
Olig2, C9ORF131, Adamts18, DCANP1, Apool, Gsk3b, Shc3, Sec16b, GTF2IRD2B, Isg20l2, Minar1, Six1, Gnaq, Pabpc1l2a, Dus4l, C11ORF45, Spock3, Tspan33, Jcad, Rab39b, Exoc6, Zbtb4, Sfrp1, Zbtb7c, Agps,
Rmnd5a, Ccnd2, CNTNAP3B, Chuk, Cybb, Vamp2, Cdv3, Gab2, Chrna7, Ano5, Fgf13, Slc8a2, Srsf10, Cdc25c, Atp6v0a2, Sfxn3, Naa50, Osbp, Krt12, Rhbdd1, Hmgb3, Sh3tc2, Slc48a1, Rai1, Sorcs2,
Robo2, Cldn2, Cd93, Trip11, Cdca4, Rwdd2b, Arhgef5, Prdm16, Cisd2, Kif15, Nrg1, Nipal3, Trp53inp2, Slc26a7, Cadm4, Scara5, Ercc4, Ckap4, Tnks2, Fezf2, Dmrt3, P2rx4, Bnc2, Fgl2, Sppl2a,
Itgav, Dtx3l, Slc45a3, Tgfbr1, Hoxd10, Sh3bgrl2, Wwp2, Stk3, Vapa, Snx21, Sall3, Hcfc2, Fam199x, Zbtb14, Igsf1, Zbtb1, Kcnj10, Prdm5, Col19a1, Nt5e, Vcl, Cabp5, Fam216b, Igf2, Gprin2,
Tmub2, Socs3, Psors1c2, Nfatc1, Cybrd1, Herc2, Ptpro, Nkx3-2, Rprd1a, Lrrc8d, C1ORF123, Slc6a17, Bdh1, Triqk, Creb3l2, Prss33, Insyn2a, Brwd3, Kif21b, Vax1, Ddr1, Adgrf5, Spart, Braf, Cyth2,
Dgkb, Cmc4, Tmem236, Mief2, Nr3c2, C11ORF87, Fbxl20, TIGD6, Bclaf3, Rgs7bp, Nell2, Cd40lg, Kcnj16, Slx9, 6430548M08Rik, Erbb3, Limd1, Pgap3, Hdac4, Ppp2r3a, Zmiz1, Xpnpep3, Zfyve16, Fam241a, Rer1,
Zfp629, Nufip2, Bcr, Mre11a, Pik3c2a, Vamp4, Dnajc19, Klhl5, Kcnk1, Xirp1, Per1, C16ORF71, Cttnbp2nl, Syt12, Wnt4, Mkrn1, Glrx, Phox2a, Prickle4, Hs3st4, Sanbr, Aff4, Tusc3, Myzap, Chst14,
Dlg2, Zfp618, Otub2, C9ORF66, Fgf12, Ddit4l, Ndufs1, Scml2, Rhov, Dph3, Gbp3, N4bp2l1, Ripk2, Appbp2, Ubn2, Fzd2, Cpeb2, Zdhhc15, Gpr85, Dsp, Map4, Habp4, Fgf3, Samd12, Mapkapk3,
Zzz3, Rnf39, Olig1, Rab24, Fiz1, Prkn, Rnd3, Itgax, Pja2, Dscaml1, Tmem170b, Gnrhr, Desi1, Tcf21, Hcn1, Spink2, C18ORF63, Asap1, Ccn3, Leprotl1, Ctbp1, Pate4, CHRFAM7A, Plxna2, Ankrd12,
Tmem98, Slc66a3, Foxa1, Lrrc8b, Dynlt5, Gpr82, Kat2a, Tec, CXORF21, Magix, Slc26a9, Cpsf7, Cavin2, Spata2, Epb41l5, Negr1, Ca5b, Zpr1, Gtf2h5, Kcne5, Nme9, Snx3, Clgn, Ikzf2, Arhgef39,
Rab5b, Csnk1g1, Col11a1, Derl3, Lrrk2, Sf3b3, Otulinl, KRTAP13-2, Hcn4, Cdc14b, CLLU1, LRP5L, Gprin1, Rab27b, Ptprj, Pogz, Rnf222, KRTAP4-12, Gabarap, Fosb, C3ORF22, Svil, Strada, Chrna4, Ankrd33b,
Cdc25a, C18ORF32, Apln, Anxa8, Ccdc174, Scly, Mmrn1, Timm8b, Gpc6, Enpp1, Fstl4, Fbxl17, Sec22c, Znrf1, Arnt2, Numb, Suds3, Kbtbd4, Nbeal2, Fev, Ubxn2b, Myorg, Ms4a14, Sema3c, C11ORF57,
Hs6st3, Slc25a36, Plpp5, Wbp2nl, Btn1a1, Tbl1x, Gabbr2, Hoxc8, Tox, Acvr2a, Cep63, Trak1, Ush1c, Clec16a, Ptprc, Proser2, Kbtbd8, Sgcd, Ugdh, Diras2, Grin3a, Fcrla, Usp46, Slc12a6, Plin1,
Mbtd1, Susd5, Slc6a7, Sec14l3, Cd55, Rfx7, Nedd4, Krt5, Hdac7, Morn4, Atp1a2, C3ORF62, Smad5, Dcx, Ccdc141, Zbtb24, Sufu, Pla2g12a, SLC2A4RG, Ptpn14, Prr5l, Ubl4a, Slc25a35, Mlst8, Vwc2,
Inpp5d, Ralbp1, Trip6, Dctn5, Tspan6, Nwd2, Bcl7a, Mnt, Chst3, Nrip1, Hepacam, Mobp, Nebl, Tbc1d30, Pklr, Shroom2, Gpr4, Rtl4, C12ORF74, Nxpe3, Ackr2, Lmod2, Nol3, Mnx1, Prkcb,
Ldlr, Hcar1, Hebp1, Yod1, Col11a2, Rab11fip4, Taf1, Gal3st4, Colec12, Kif13a, Stum, Ccp110, Arid3b, Mmp24, Asph, Map2, Sox6, Greb1, Zfp710, Sox1, Tmod3, Gpr158, Snx27, Stkld1, Stimate,
Tmem64, Npnt, Uso1, Tmem229b, Hrh3, Nampt, Nacc2, Rpusd3, Rptn, Cdon, Ffar4, Rbm7, Tmem59l, Eif2s1, Sorbs2, Rab40c, Tcf12, Ldlrad4, Paxbp1, Lrtm2, Lin9, Fermt2, Snn, Slc5a3, Ets1,
N4bp2l2, Srsf6, Dcaf5, Nudt14, Casp7, Skp1, Slc17a7, Mxi1, Nipal4, Tet3, ZNF275, Ago4, Ssh1, Gm21992, Fmnl3, Nploc4, Acvr1c, Il17rd, Oprk1, Kdsr, Prpf38b, Zfp704, Gabrg3, Cbll1, Khdrbs1,
Eny2, Fam117a, Gli3, Lbr, Wdr59, Fam167a, Erg, Kmt2d, Sorbs1, Ankib1, Ager, Nfat5, Tshz2, Cfap263, Agbl3, Apold1, ZFY, Krt1, Etf1, Atad2b, Scamp1, Ppcdc, ZNF671, Cyp4x1, Cecr2,
Dkk1, Nkain1, Sec24c, Sptlc2, Dnajc18, Chmp1a, Foxf1, Sntb2, Runx1, Tgfbr2, Tnpo1, Cnot6, Pbx3, Rab3gap2, Ppp1r9b, Phf19, Arhgap42, Ylpm1, Syt2, Ap1b1, Hook3, Cyp7b1, Atp2b2, Dusp18, Pard3b,
Rab4a, ANXA8L1, Klhl23, Gucy1a1, Myo5b, Triobp, Cux1, Cast, Azin2, Nxph1, KIAA0408, Maml2, Ermap, Prr11, Zfp143, Sox11, Wdfy1, Desi2, Ppp3r1, Pi4ka, Slc1a5, Sh3glb1, Lancl1, Tpx2, Klhl26,
Raph1, Tmem80, Lrrc19, Zic2, Cbl, Pde3b, Ddx54, Trpm4, Fgd6, Sel1l, Agl, Myo5a, Cox15, Hormad2, Lyrm9, Phip, Pter, Igsf9b, Arhgap31, Tstd2, Dgkg, Slc6a15, Thsd7a, Ranbp9, Gbp2b,
Tmt1b, Epha5, Arnt, Jakmip3, Akirin2, Zfp865, Glipr1l2, Fzd3, Ina, Nup153, Cemip2, Appl1, Nlgn1, Ppp3r2, Gjb4, Cplx1, Fnip2, Lamc2, Setbp1, Rnft2, Ksr2, Sox7, Abcd1, Stard13, Diaph1,
Rbm24, Adamts4, Golm2, Syt1, Mcm6, Nudt21, Kdm5a, Atpsckmt, Nos1ap, HLA-DQA1, Cxcl9, Stk35, Hydin, Ccng1, Sod3, Txlnb, Zdhhc9, Prps2, Celsr3, Xkr6, Arhgef9, Zmat3, Vat1l, Mark2, Tspan11,
Hoxa9, Lgr4, Slc24a2, Lrch1, Cep350, Tmtc3, Tubal3, Arpc1a, En2, Gria4, Tfcp2, C12ORF49, Nup54, Hltf, Chst11, Bpifa2, Gpr55, Ivl, Rbm4, Pid1, C2ORF88, Ccl5, Esco2, Caml, Ptprb,
Serbp1, Pde2a, Qki, Abhd13, Ece2, Pacs1, Phc1, Tfe3, Itgb8, Fam222b, Il1f10, Neurl4, CHST6, Tacc1, Gdap2, Tlcd3a, Reps2, Eloa, Tmprss13, Slc22a23, Esrp1, Bach1, Apba1, Rcor3, Timm8a1,
Trpc4, St13, Ppm1b, Maml1, Smad4, Csf1, Il1rn, Nnat, KIAA0040, Cmpk1, Pttg1ip, Porcn, Maoa, Aqp7, Fnbp1l, Mbd1, Dicer1, Plek, Samhd1, Ramp3, Fbxl7, Lhfpl2, Ralgds, Uba1, Ndst3,
C1ORF141, Stk4, Adarb1, Gdf6, Atp10b, TPD52L3, Hmga2, Aqp4, Cdk19, Pgk1, Spata18, Mctp1, Fat2, Dusp8, Srf, Cacna1e, Snph, Dlst, Ogt, Arid3a, Pakap, Sulf2, Egln3, Ywhaz, Cse1l,
Prc1, Galnt17, Pds5b, Fzd4, Lipa, Capn6, Tspear, Sdk1, Arcn1, ZNF3, Itih5, Cpped1, Med31, Strbp, Abr, C1galt1, Vac14, A1cf, Slc36a1, Mbp, Fam167b, Pik3r4, Caprin1, TVP23C, Emilin3,
Uba6, Wbp1l, Kcnab1, Unc13a, Dhodh, Taok3, Dmbx1, Mapk1, Ak9, Cyth1, Pag1, Pip5k1b, Foxp3, Slc26a5
